microRNA set: SMKR1
Species: Homo sapiens
Database: miEAA, miRTarBase mature

microRNAs (12):
- hsa-miR-224-3p
- hsa-miR-206
- hsa-miR-522-3p
- hsa-miR-6758-5p
- hsa-miR-6856-5p
- hsa-miR-6859-5p
- hsa-miR-5093
- hsa-miR-613
- hsa-miR-4326
- hsa-miR-1-3p
- hsa-miR-3125
- hsa-miR-3916
